Organism: Homo sapiens
Source: MSigDB 2026.2.Hs, GO biological process

Members (61):
KRAS, CRHR2, EPHB2, GRP, THBS1, AKT1, DRD4, TACR1, SCN3A, GRPR, HMGCS2, MDK, RET, CAPN2, NAPEPLD, UCN2, RAG1, PRKAR1B, DRD1, NPAS2, PRKCG, CRH, DEAF1, PNOC, DRD2,
GLP1R, ATP1A2, LPAR5, HTR1A, SOD2, SCN10A, GRIA1, MTOR, TNF, ADAM11, ADRB2, THBS4, TSPO, RELN, LRP11, GCH1, PENK, MEF2C, UCN, AVP, MRGPRX2, UCN3, APOE, NTSR1, ADCYAP1R1,
HSP90AA1, NOS1, HTR2C, PTEN, P2RX4, SCN11A, CRHR1, MAPK8IP2, EDNRB, TMEM45B, ATAT1

Set: GOBP_MULTICELLULAR_ORGANISMAL_RESPONSE_TO_STRESS
multicellular organismal response to stress
Exact source: GO:0033555
